Gene set: embryonic lethality between implantation and somite formation
Species: Mus musculus (genes given as human orthologs)
Database: Harmonizome dataset MPO Gene-Phenotype Associations
Description: death anytime between the point of implantation and somite formation (Mus: E4.5 to less than E8) (Mammalian Phenotype Ontology, MP_0006205)
Link: http://www.informatics.jax.org/searches/Phat.cgi?id=MP:0006205
Set type: phenotype
Association: gene-phenotype associations from phenotyping studies of knockout mice
Measurement: association by various assays depending on phenotype

Genes (275):
EOMES, SRSF2, PPP4C, NANOG, LTBP2, MDM4, PAX3, LAMTOR1, PAXIP1, SIN3A, DYNC1H1, CDK2AP1, SMARCB1, ATR, ENO1, BUB1, HNF1B, ITGB1, TIMELESS, MAD2L1, DLD, ZNF281, EXT2, PPRC1, UBE2N,
TBXT, FBN1, RPL38, PPP1R12A, PHF5A, LAMC1, MED12, SMN1, HGS, KPNB1, E4F1, RIC8A, PFAS, POT1, NRF1, BECN1, ELL, SSB, AMOT, ANAPC2, MAPK1, PTBP1, PITPNB, CENPA, NELFB,
DPAGT1, STX4, H2AZ1, NF2, RAE1, NODAL, TOP3A, MAX, APEX1, CSNK2B, HINFP, DMBT1, RAD51C, LIG3, RAD51, CCDC174, KAT8, PTPN11, TFAP2C, GJB3, NR5A2, SMAD4, ARID1A, STXBP3, UBA3,
DGCR8, NCDN, TAF10, TPT1, SETDB1, BRCA1, GMNN, DRAP1, ARC, RAPGEF1, SMARCA5, CDX2, MYBL2, DHX9, CXXC1, CIAO3, GUCY1B1, ACLY, NDUFV2, BMPR2, KITLG, PSMD4, CDC7, PHB1, PCSK5,
NMT1, GEMIN2, NFE2L1, LIMS1, PSMG1, CSE1L, STAT3, PTEN, MDM2, FRS2, KIF11, KDM1A, GAPDH, RBX1, NLE1, ACVR1, DSG2, TPI1, BYSL, GINS4, IPO9, PTPMT1, TRIM28, KNL1, WDR1,
TSG101, PPP2CA, PRMT1, RANGAP1, ADAMTS9, TGS1, PKNOX1, RAC1, GADD45GIP1, CHEK1, TINF2, SBDS, PAX6, PPP1R8, NBN, PFKFB3, PARG, MST1R, NUP62, TENM4, DICER1, RINT1, BUB1B, MYH9, CCNA2,
MACF1, BMP4, RFK, CHMP4B, CDC25A, RBBP6, THOC5, SRSF1, LSM4, TERF1, CENPE, FXN, CUL1, GRB2, SDHD, HSP90B1, CYP17A1, FLCN, SUDS3, PGM3, TSHZ2, TLX2, MBD3, RPTOR, COPS6,
SSRP1, SMAD2, SLC40A1, DHX36, AMD1, PPHLN1, MTBP, FERMT2, PLK4, RAI1, CHKA, SMARCC1, PFDN2, ELF5, GINS1, CUL3, PSMD7, EZH2, BARD1, POLD1, GATA6, AHCTF1, AGO2, SOX2, NDEL1,
TARDBP, CAMLG, HIF1A, UPF1, FGF4, VAV1, SALL4, GNPNAT1, CDC20, ATOH8, GPX4, PELO, HAND1, RYBP, SRRT, NRBP1, FGFR1, ZNF24, LAMA1, RAD50, TAL1, FH, EGFR, EXT1, ESPL1,
UBE2I, UROD, CLNS1A, NCAPG2, APC, CTNNB1, BMPR1A, CDC45, CDAN1, LAMB1, DSP, BTF3, MRC1, BPTF, MCM4, INTS6, SERPINB5, POU5F1, FGFR2, DAD1, ABCE1, GDF3, RAD51B, CDC42, PAFAH1B1,
ACACA, GCLC, REV3L, BIRC5, BUB3, GNL3, ODC1, TXN, TJP2, THAP11, POFUT2, MET, TRPM7, DHX29, COPS5, DNAJA3, MTOR, HNRNPC, COPS2, SETD1A, MNAT1, WEE1, TRIM33, CDH1, ILK
